Transcription factor: Bhlha15 (basic helix-loop-helix family, member a15) (part 2 of 4)
Species: Mus musculus
Database: UniBind robust binding sites
Method: ChIP-seq peaks with a well-placed motif match, within 1000 bases of a transcription start site; from most of the collection's experiments

Genes with a site, most supported first, continued:
Tfb2m, Cnst, Sccpdh, Ahctf1, ENSMUSG00000073486, Cdc42bpa, ENSMUSG00000103636, Psen2, Gm31728, Stum, Parp1, Lin9, Mixl1, Acbd3, Gm38293, H3f3a, H3f3aos, Lefty1, Tmem63a, Ephx1, Nvl, Wdr26, Lbr, Fbxo28, ENSMUSG00000102234,
Gm37542, Mia3, ENSMUSG00000104022, Dusp10, 1700056E22Rik, Hlx, Mtarc2, Bpnt1, Eprs1, ENSMUSG00000097261, Esrrg, Ush2a, Kctd3, Cenpf, Ptpn14, Prox1, Gm28172, Vash2, Flvcr1, ENSMUSG00000097845, Atf3, D730003I15Rik, Nenf, Ppp2r5a, Ints7,
Dtl, Slc30a1, 1700034H15Rik, Kcnh1, A730013G03Rik, Syt14, Irf6, G0s2, Lamb3, Cd46, Cr1l, Ulbp3, Ppp1r14c, Mthfd1l, Akap12, Fbxo5, Mtrf1l, Cnksr3, Gm21321, Pcmt1, B430219N15Rik, Zc3h12d, Tab2, Ust, Samd5,
Adgb, Shprh, Fbxo30, ENSMUSG00000097007, Gm23044, Fuca2, Adat2, Pex3, Hivep2, Adgrg6, ENSMUSG00000111888, Cited2, Ect2l, Hebp2, Tnfaip3, Ifngr1, Il20ra, Slc35d3, Pex7, Map3k5, Bclaf1, ENSMUSG00000069713, Pde7b, Myb, Hbs1l,
Sgk1, Slc2a12, Tbpl1, LOC139637970, Stx7, Ccn2, Med23, Gm9767, Tmem200a, L3mbtl3, ENSMUSG00000111950, Arhgap18, Rnf146, Gm30698, Ncoa7, Tpd52l1, Rnf217, Nkain2, Calhm6, ENSMUSG00000046463, Gm31378, Tube1, Fam229b, ENSMUSG00000111055, Fyn,
Gm16210, Slc60a2b, ENSMUSG00000097890, Mfsd4b2, Slc60a2a, Slc16a10, Rpf2, Cdk19, ENSMUSG00000038491, Mettl24, Fig4, Ak9, Mical1, Smpd2, Ppil6, Ccdc162, Cep57l1, Sesn1, Armc2, 1700016J18Rik, Foxo3, Afg1l, Sec63, Sobp, Pdss2,
Mtres1, Cd24a, Crybg1, ENSMUSG00000075162, Prdm1, Sim1, Rfx6, Gm18513, Slc35f1, Asf1a, Mcm9, Fam184a, Man1a, Gm16998, Gja1, Serinc1, Pkib, Smpdl3a, Duxf3, Lims1, ENSMUSG00000055958, Septin10, Sowahc, P4ha1, Mcu,
ENSMUSG00000071280, Micu1, Anapc16, Ascc1, Spock2, Slc29a3, Pcbd1, Sgpl1, Tbata, Adamts14, Rpl27a-ps1, Pald1, Eif4ebp2, Lrrc20, D830039M14Rik, Gm28447, Tysnd1, Aifm2, Fam241b, Mir7662, Kifbp, ENSMUSG00000105203, Ddx21, Gm47257, Slc25a16,
Dna2, Rufy2, Sirt1, Nrbf2, Egr2, Zfp365, Rtkn2, A930033H14Rik, Cdk1, Ccdc6, Slc16a9, Gnaz, Rsph14, Specc1l, Upb1, Lrrc75b, Ggt5, Susd2, Cabin1, Gstt3, Gm20441, Gstt2, Mif, Derl3, Smarcb1,
Chchd10, Dip2a, Mcm3ap, Ybey, Lss, Slc19a1, Col18a1, Pofut2, Gm10941, Slx9, Pttg1ip, Sumo3, Krtap10-28, Krtap12-23, Krtap12-24, Krtap10-30, Krtap10-22, Krtap10-26, Krtap10-23, Krtap10-29, Krtap10-27, Krtap10-4, Krtap10-31, Pfkl, Icosl,
Trappc10, ENSMUSG00000112641, Cstb, Pdxk, ENSMUSG00000055704, Syde1, ENSMUSG00000112021, Tektl1, Slc1a6, Plpp2, C2cd4c, Cdc34, Bsg, Fgf22, Fstl3, Palm, E130317F20Rik, Gm17134, Kiss1r, R3hdm4, Arid3a, Cnn2, Abca7, Polr2e, Gpx4,
Stk11, Atp5f1d, Midn, Cirbp, Fam174c, Pwwp3a, Mir6911, Gm15122, Apc2, Plk5, Mex3d, Mbd3, Klf16, Adat3, Scamp4, Gm49322, Izumo4, Ap3d1, Lingo3, Sppl2b, Timm13, Gng7, Zbtb7a, Matk, Tjp3,
ENSMUSG00000090230, Gipc3, Tektip1, Fzr1, Dohh, Smim44, Smim24, Gm16104, Ncln, Gna11, Tle5, Zfp873, BC024063, AU041133, ENSMUSG00000112110, Zfp938, Glt8d2, Hcfc2, Nfyb, Gm47560, Txnrd1, Gm38560, Chst11, Washc4, Ckap4,
Tcp11l2, Fhl4, Tmem263, Cry1, Abtb3, ENSMUSG00000112451, ENSMUSG00000112479, ENSMUSG00000111884, ENSMUSG00000112418, Pwp1, Fbxo7, ENSMUSG00000097692, Gm15990, Gm19989, Ascl1, Pah, Gm30073, Dram1, Gnptab, Chpt1, Utp20, Scyl2, 1500026H17Rik, Gm47591, Ikbip,
Apaf1, Gm47083, Cdk17, Lta4h, Ntn4, Usp44, Gm48126, Fgd6, Vezt, Gm49628, Nr2c1, Ndufa12, Cep83, Cep83os, Plxnc1, Gm48882, Socs2, 5730420D15Rik, Mrpl42, Nudt4, ENSMUSG00000112439, Gm47669, ENSMUSG00000112289, Gm48427, Btg1,
4930556N09Rik, Atp2b1, Galnt4, Gm48768, Kitl, Cep290, Tmtc3, Rlig1, Gm47226, Gm15666, Tmtc2, Lin7a, Ppp1r12a, Pawr, Syt1, Nav3, Zdhhc17, Nap1l1, Phlda1, Gm28592, ENSMUSG00000112430, Kcnc2, Tph2, Tbc1d15, Thap2,
Zfc3h1, Lgr5, Gm31593, Cpsf6, Cpm, Mdm2, Gm47480, Cand1, Helb, Irak3, Tmbim4, Lemd3, Wif1, Tbc1d30, Gns, Rassf3, Gm35696, Gm50454, Tbk1, Xpot, D930020B18Rik, Kics2, Avpr1a, Mir8104, Usp15,
ENSMUSG00000099088, Gm4129, Gm47862, Lrig3, Gm9111, Atp23, Tsfm, Cdk4, Os9, Arhgef25, Pip4k2c, Kif5a, Dctn2, Gm47200, Gli1, ENSMUSG00000086499, Lrp1, Gm16229, Ptges3, Baz2a, Rbms2, Gls2, Gm52965, Spryd4, Timeless,
Stat2, Il23a, Cs, Coq10a, Ankrd52, ENSMUSG00000088393, Nabp2, Gm29585, Ikzf4, Cdk2, Pym1, Dnajc14, Bloc1s1, ENSMUSG00000087111, Eif4enif1, Drg1, Inpp5j, Selenom, ENSMUSG00000084310, Morc2a, Tug1, Osbp2, Slc35e4, Tcn2, Sec14l4,
Sec14l2, Sf3a1, Ccdc157, Tbc1d10a, Nf2, Thoc5, Nefh, Rasl10a, Gas2l1, Ewsr1, Gm25142, Ykt6, Nudcd3, A730071L15Rik, Ddx56, Ogdh, Zmiz2, ENSMUSG00000086839, Purb, Snhg15, Gm11978, Tns3, Gm11992, Sun3, Fignl1,
Vstm2a, Sec61g, Egfr, Pno1, Dnaaf10, Gm28401, ENSMUSG00000103828, Gm16140, Spred2, Rab1a, Slc1a4, Aftph, Lgalsl, Gm12037, Vps54, Ugp2, Gm12050, Zrsr1, Commd1, Commd1b, Cct4, Xpo1, Ahsa2, 1700030C12Rik, Gm47279,
Sanbr, Pus10, Pex13, Rel, Papolg, ENSMUSG00000084769, ENSMUSG00000085167, Fancl, Ccdc85a, ENSMUSG00000086725, Mtif2, Fem1al, Gm12094, Eml6, Sptbn1, Gm8098, Acyp2, ENSMUSG00000087474, ENSMUSG00000083990, Psme4, Asb3, Erlec1, Stc2, Nprl3, Ubtd2,
Stk10, Efcab9, Fbxw11, Fgf18, Npm1, Kcnip1, Wwc1, Ccnjl, Pwwp2a, Gm12153, Gm12154, Ublcp1, Clint1, Lsm11, Thg1l, Sox30, Nipal4, Cdk2ap1rt, Ifi47, ENSMUSG00000082116, Mgat1, Mapk9, Tbc1d9b, Mrnip, Gm26542,
Hnrnph1, Grm6, Zfp454, Zfp2, Zfp354b, Zfp354a, Clk4, Msantd5l, Phykpl, Hnrnpab, Nhp2, Sec24a, Sar1b, Jade2, Gm39822, Ube2b, Gm12204, Mir3061, Skp1, Vdac1, Fstl4, Uqcrq, Shroom1, Gm74490, ENSMUSG00000049427,
ENSMUSG00000085718, Kif3a, A430108G06Rik, Rad50, Mir7671, Irf1, Carinh, Slc22a5, Slc22a21, Meikin, Fnip1, Cdc42se2, Tnip1, Anxa6, Ccdc69, Gm2a, Slc36a1, G3bp1, Galnt10, Sap30l, Larp1, Gm12247, Cnot8, Gm12246, Zfp692,
Zfp672, ENSMUSG00000087347, Or2t47, Trim58, Gm12258, 2810021J22Rik, Zfp39, ENSMUSG00000086063, H2bc27, Trim17, H2ac25, H2bc26, ENSMUSG00000106175, Trim11, 2310058D17Rik, Gjc2, Guk1, Mrpl55, 2610507I01Rik, Arf1, ENSMUSG00000084145, Zkscan17, 4933439C10Rik, Mprip, Pld6,
Cops3, Nt5m, Gm12714, ENSMUSG00000085551, Rasd1, Pemt, Rai1, 4930412M03Rik, Mir6921, Gid4, Atpaf2, Drg2, Shmt1, Natd1, Map2k3, Map2k3os, Usp22, Slc47a1, Gm45605, Rnf112, Mapk7, B9d1, ENSMUSG00000060808, Epn2, Sack1g,
Zswim7, Ttc19, Pigl, ENSMUSG00000077457, Zfp287, ENSMUSG00000086677, ENSMUSG00000085532, Hs3st3b1, 9630013K17Rik, Cox10, ENSMUSG00000087497, Gm12290, Myocd, Dnah9, Gm12296, Pirt, Tmem220, Adprm, Sco1, Mir6923, ENSMUSG00000084567, ENSMUSG00000055134, C78197, Mir6406, Ntn1,
Pik3r5, Mfsd6l, Myh10, Ndel1, Rpl26, Slc25a35, Pfas, Kcnab3, Wrap53, Atp1b2, Sox15, Eif4a1, Tnfsfm13, Tnfsf12, Zbtb4, Nlgn2, Tmem256, Plscr3, Tnk1, Kctd11, Mir6924, Neurl4, Ybx2, Gm21988, Rnasek,
Pelp1, Arrb2, Med11, Gltpd2, Pld2, ENSMUSG00000072768, Pfn1, Spag7, Camta2, Kif1c, Inca1, Zfp3, ENSMUSG00000093858, Rpain, Nup88, Derl2, Mis12, Txndc17, 4933427D14Rik, Gm57849, Xaf1, Smtnl2, Ggt6, Spns2, Ube2g1,
ENSMUSG00000105756, Camkk1, 4732414G09Rik, Haspin, Tax1bp3, Emc6, Trpv1, Aspa, Rap1gap2, Pafah1b1, Mir6926, Srr, Smg6, Hic1, Ovca2, Wdr81, Mir22, Prpf8, Rilp, Mir3971, Myo1c, Ywhae, Doc2b, ENSMUSG00000087059, Liat1,
Rflnb, Tlcd3a, Glod4, Mrm3, Abr, Cpd, Blmh, Ssh2, Gm24989, Coro6, Git1, Trp53i13, Abhd15, Nufip2, Cryba1, Phf12, Dhrs13, Dhrs13os, Fam222b, Nek8, Proca1, Supt6, Sdf2, Bltp2, Pigs,
Slc13a2, Ift20, Tnfaip1, Lyrm9, Ksr1, ENSMUSG00000070354, Evi2a, ENSMUSG00000084969, Mir193a, Rnf135, Rhot1, Cdk5r1, Tmem132e, Cct6b, Zfp830, Rffl, Rad51d, Mmp28, Taf15, Ccl9, Heatr6, Ddx52, Aatf, Mrm1, Dhrs11,
4930502E09Rik, Znhit3, Usp32, Appbp2, Appbp2os, Mir5110, Bcas3os2, Brip1, Brip1os, Rnft1, Tubd1, Rps6kb1, Vmp1, Dhx40, Ypel2, Smg8, Rad51c, Tex14, ENSMUSG00000099291, ENSMUSG00000104856, Mrps23, ENSMUSG00000108634, Akap1, Coil, Dgke,
Nog, Pctp, Mmd, Hlf, Tom1l1, Ca10, Spag9, Wfikkn2, Luc7l3, Ankrd40, Abcc3, Cacna1g, Spata20, Epn3, Chad, Mrpl27, Eme1, Xylt2, Gm11542, Itga3, Gm11521, Spop, Nxph3, Zfp652, Zfp652os,
Phospho1, B4galnt2, Igf2bp1, Gm29202, Gm37179, Hoxb6, Hoxb5, ENSMUSG00000075589, Gm11537, Snx11, Cdk5rap3, D030028A08Rik, Prr15l, Sp2, Gm11574, Tbx21, Tbkbp1, Kpnb1, Srcin1, Pip4k2b, Mir8102, ENSMUSG00000098813, Snora21, Rpl23, Lasp1,
Arl5c, Rpl19, Neurod2, Ppp1r1b, Pgap3, Mien1, Grb7, Lrrc3c, Psmd3, ENSMUSG00000085955, Thra, Rapgefl1, Cdc6, Rara, Gjd3, Igfbp4, Krt10, Gm11940, Krtap4-1, Krtap4-24, Gm14190, Gm52961, Gm14188, Krtap4-23, Krtap31-3,
Krtap31-2, Krtap17-1, Krt36, Hap1, P3h4, Fkbp10, Klhl10, Nt5c3b, Acly, Cnp, Kat2a, Hspb9, Rab5c, Stat5a, Cavin1, Naglu, Psmc3ip, Retreg3, Tubg1, Tubg2, Ramp2, Vps25, Wnk4, Becn1, Psme3,
Gm11618, Rpl27, Rnd2, 4930417O22Rik, Mpp3, Mpp2, G6pc3, Atxn7l3, Grn, Fzd2, Adam11, Plekhm1, Wnt9b, Kansl1, Cdc27, Myl4, Mettl2, Tlk2, LOC115487808, Marchf10, Cyb561, Gm9910, Dcaf7, Map3k3, Limd2,
Ddx42, Ccdc47, Smarcd2, Ern1, Snord104, Gm22711, ENSMUSG00000105884, Polg2, Cep95, Ddx5, Kpna2, Nol11, Pitpnc1, Psmd12, Cep112, Rgs9, Gna13, Gm11696, Amz2, Slc16a6, Fam20a, ENSMUSG00000020624, ENSMUSG00000078251, Slc39a11, Sstr2,
Cog1, Cdc42ep4, Rpl38, Ttyh2, Kif19a, Gprc5c, Nherf1, Fdxr, Fads6, Otop2, Otop3, Hid1, Cdr2l, Mrpl58, Trim80, Mir3968, Slc16a5, ENSMUSG00000085651, Jpt1, Sumo2, Gga3, Mrps7, Grb2, Llgl2, Myo15b,
Itgb4, Galk1, Trim65, Mrpl38, Evpl, Galr2, Foxj1, Prpsap1, Ube2o, Rhbdf2, Prcd, Jmjd6, Mettl23, Mgat5b, Gm11731, Gm16045, Gm11729, Tmc8, Gm11724, Syngr2, Gm20708, Cyth1, Cant1, C1qtnf1, Engase,
Cbx2, Cbx8, Cbx4, Ccdc40, Tbc1d16, Eif4a3, Sgsh, Slc26a11, Mir1932, Endov, A930037H05Rik, Nptx1, Baiap2, Gm11767, Reno1, Bahcc1, ENSMUSG00000085501, Faap100, Nploc4, Oxld1, Ccdc137, Hgs, Arl16, P4hb, Arhgdia,
ENSMUSG00000102881, Mafg, Myadml2, Myadml2os, ENSMUSG00000053613, Notum, Cenpx, Lrrc45, Gps1, Rfng, Dus1l, Ccdc57, Wdr45b, Fn3krp, Fn3k, Metrnl, Rab10, Kif3c, Asxl2, 1110002L01Rik, Dtnb, Dnmt3a, Efr3b, Ncoa1, Gm3625,
Mfsd2b, Klhl29, Ldah, ENSMUSG00000112694, Gm47391, Laptm4a, Rdh14, Rad51ap2, Cyria, Mycn, Ddx1, Nbas, Lratd1, Gm48558, Lpin1, Ntsr2, Slc66a3, Cimip5, Kcnf1, Odc1, Gm22748, Hpcal1, Asap2, Iah1, Adam17,
Gm49586, Klf11, Mboat2, 2900060N12Rik, Id2, Rsad2, Cmpk2, Sox11, Rnaseh1, Pxdn, Tmem18, Dld, Slc26a4, Bcap29, Hbp1, Gm16267, Atxn7l1, F730043M19Rik, Polr1f, Snx13, Tspan13, Bzw2, Ankmy2, Crppa, ENSMUSG00000091007,
Agmo, Etv1, Arl4a, Arl4aos, Scin, Lsmem1, Gm17056, Gm47954, Dock4, Zfp277, Immp2l, ENSMUSG00000113420, Nrcam, G2e3, Scfd1, Hectd1, Arhgap5, Egln3, Sptssa, Snx6, Cfl2, ENSMUSG00000113209, Brms1l, Nkx2-9, Pax9,
Ttc6, Sec23a, Mia2, Fancm, Gm47870, Mgat2, Rpl36al, Dnaaf2, Pole2, Gm47545, Sos2, Cdkl1, ENSMUSG00000020992, Atl1, ENSMUSG00000089153, Nin, Tmx1, Frmd6, ENSMUSG00000113900, Arid4a, 3110056K07Rik, Daam1, Gpr135, Jkamp, L3hypdh,
Rtn1, Lrrc9, Pcnx4, Trmt5, Slc38a6, Gm33929, Prkch, Gm8075, Hif1a, ENSMUSG00000087700, Syt16, Sertad4b-ps, Ppp2r5e, Syne2, Mthfd1, Akap5, Zbtb1, Zbtb25, Hspa2, 4930426I24Rik, Ppp1r36, Plekhg3, Mir5135, AI463170, Sptb,
Fntb, Churc1, Rab15, Fut8, ENSMUSG00000112150, Atp6v1d, Eif2s1, Plekhh1, Arg2, Vti1b, Gm47752, ENSMUSG00000112545, Exd2, Galnt16, ENSMUSG00000097801, Gm47874, ENSMUSG00000044062, Plekhd1, Gm26796, Srsf5, ENSMUSG00000112880, Smoc1, Cox16, Gm16570, Map3k9,
ENSMUSG00000113303, Sipa1l1, Dpf3, Dcaf4, Rbm25, Gm29361, Papln, Riox1, Gm26571, Acot2, Acot1, Acot4, ENSMUSG00000113475, Acot6, Pnma1, Mideas, Gm5436, Zfp410, Gm47484, Vsx2, Isca2, Npc2, Ltbp2, Gm17139, Ylpm1,
Pgf, Mlh3, Acyp1, Zc2hc1c, Nek9, Fos, Batf, Flvcr2, Vash1, Angel1, Irf2bpl, Cipc, Tmed8, Samd15, Ahsa1, Vipas39, ENSMUSG00000106561, Ism2, Slirp, ENSMUSG00000079036, Snw1, Cep128, Gtf2a1, Galc, Gm47439,
Kcnk10, Spata7, Eml5, Ttc8, Foxn3, Efcab11, Tdp1, Kcnk13, Gm10433, Calm1, Gm10432, Ttc7b, Gpr68, Ppp4r3a, D130020L05Rik, ENSMUSG00000113817, Tc2n, Fbln5, Cpsf2, Ndufb1, Slc24a4, ENSMUSG00000105998, Dicer1, Syne3, ENSMUSG00000083861,
Setd3, Ccdc85c, Cyp46a1, Slc25a29, Slc25a47, Gm47980, Meg3, Mir1247, Dio3os, Ppp2r5c, Gm19605, ENSMUSG00000113361, Dync1h1, Gm35558, Wdr20, Zfp839, Ankrd9, Traf3, Cdc42bpb, Eif5, Mark3, 2810029C07Rik, Trmt61a, Ppp1r13b, 5033406O09Rik,
Atp5mj, Aspg, Kif26a, Inf2, Adss1, Mir6939, Akt1, Zbtb42, ENSMUSG00000103898, Cep170b, Clba1, Cdca4, ENSMUSG00000113830, ENSMUSG00000097476, Pacs2, Tex22, Crip2, Crip1, Zfp386, Vipr2, Dync2i1, Esyt2, Ptprn2, ENSMUSG00000101814, Dnah11,
Sp4, ENSMUSG00000096107, Gdi2, Asb13, Gm35413, Klf6, Gm47514, Pfkp, Gm48251, Gm48262, Gm48327, Gtpbp4, Larp4b, Gm48871, Chrm3, ENSMUSG00000065158, ENSMUSG00000084734, Lyst, Gng4, B3galnt2, Tbce, Ggps1, Arid4b, AW209491, Inhba,
Pgbd1, ENSMUSG00000085788, Zkscan8, H2ac13, H2bc13, ENSMUSG00000105014, H3c10, H2ac14-ps, ENSMUSG00000105238, H2bc14, H2ac15, H2bc15, ENSMUSG00000105580, H1f5, H3c11, Prss16, H4c9, H2bc11, H2ac11, ENSMUSG00000105433, H2bc9, H3c7, H4c6, H3c6, H2bc8,
H2ac8, ENSMUSG00000104771, H3c4, H1f4, H2bc4, H2ac6, ENSMUSG00000104997, Hfe, H3c3, ENSMUSG00000106595, H3c2, H1f1, Slc17a4, Carmil1, Ripor2, Acot13, Tdp2, Aldh5a1, ENSMUSG00000086448, Mrs2, Dcdc2a, Sox4, Cdkal1, E2f3, Mboat1,
Gm23206, Dusp22, A530084C06Rik, Foxf2, 1700018A04Rik, ENSMUSG00000086144, Foxc1, Wrnip1, Serpinb6c, Ripk1, Bphl, Tubb2a, Slc22a23, Gm47150, Gm47157, Prpf4b, ENSMUSG00000113170, Fam217a, Eci2, Cdyl, Fars2, Lyrm4, Rreb1, Ssr1, Snrnp48,
ENSMUSG00000114638, ENSMUSG00000114866, Eef1e1, Slc35b3, ENSMUSG00000096932, ENSMUSG00000114662, Nedd9, ENSMUSG00000100071, Gfod1, Sirt5, Nol7, Mcur1, Gm33195, Jarid2, Mylip, Rbm24, Cap2, ENSMUSG00000114752, Gm47523, Kif13a, Nhlrc1, Tpmt, Kdm1b, Dek, ENSMUSG00000114681,
Rnf144b, Id4, A330033J07Rik, Ptpdc1, Fam120a, Wnk2, Card19, Fgd3, Ippk, Tes3-ps, Omd, Spin1, Nxnl2, ENSMUSG00000091383, ENSMUSG00000106200, Sema4d, Nfil3, Ror2, Gm48623, ENSMUSG00000025867, Simc1, Arl10, Higd2a, Nop16, Cltb,
Rnf44, Cdhr2, Tspan17, Zfp346, Prelid1, Mxd3, Prr7, Pdlim7, Fam193b, B4galt7, Caml, Ddx46, Pcbd2, Gm47071, Gm28760, Macroh2a1, Slc25a48, Fbxl21, Smad5, Smim32, Spock1, Klhl3, Idnk, Gm48295, Gkap1,
Mir7-1, Ntrk2, Gm34672, ENSMUSG00000021557, ENSMUSG00000114526, Naa35, Golm1, Gm48488, Gas1, Dapk1, Gm3325, Fbp1, Gm47602, Mir27b, Mir23b, Mir3074-1, Mir24-1, Ptch1, ENSMUSG00000102282, Zfp367, Gm47513, Habp4, Prxl2c, Ctsl, Cdk20,
ENSMUSG00000113696, Cntnap3, Slc71a2, Zfp595, Gm17039, Gm28044, Zfp953, Zfp748, 9430065F17Rik, Zfp738, Zfp493, Fastkd3, Mtrr, Tent4a, Srd5a1, Nsun2, Med10, Irx1, Irx2, ENSMUSG00000093587, Gm47902, Ndufs6, Slc12a7, Trip13, Brd9,
Tppp, ENSMUSG00000080966, Ahrr, ENSMUSG00000090004, Lrrc14b, Gm47469, Erap1, Cast, Pcsk1, Gm19095, Ell2, ENSMUSG00000114125, Gpr150, Mctp1, Arb2a, Pou5f2, ENSMUSG00000089827, 9330111N05Rik, Gm4211, Lysmd3, Polr3g, Mblac2, Tmem161b, A230107N01Rik, Ccnh,
Ssbp2, Zcchc9, Zfyve16, Serinc5, Cmya5, Homer1, Dmgdh, Bhmt2, Gm15907, Tbca, Zbed3, Aggf1, Crhbp, F2rl1, Gm48730, Gm50469, Iqgap2, Gm8712, Gm48138, Hmgcr, Gcnt4, Fam169a, Hexb, Enc1, Btf3,
Gm9828, ENSMUSG00000092116, ENSMUSG00000093116, Tmem171, Fcho2, Tnpo1, Map1b, Mccc2, Bdp1, Serf1, ENSMUSG00000097022, Gtf2h2, Ocln, Marveld2, Rad17, ENSMUSG00000052293, ENSMUSG00000078941, Ccdc125, Cdk7, Cenph, Ccnb1, Mast4, Srek1, Trappc13, Trim23,
Shld3, Ppwd1, Cenpk, Rgs7bp, Dimt1, Ercc8, Ndufaf2, Elovl7, Mir1904, Rab3c, Plk2, Gpbp1, Map3k1, ENSMUSG00000085204, Gm15326, Il6st, Slc38a9, Mtrex, Dhx29, Ccno, Mcidas, Cdc20b, Itga2, Gm10734, Parp8,
Nnt, ENSMUSG00000116207, Paip1, Tmem267, 3110070M22Rik, Ccl28, Zbtb35, ENSMUSG00000072723, Gm26661, Abhd6, Kctd6, Fhit, ENSMUSG00000089785, Cep15, Gm49355, Cadps, Atxn7, Il3ra, Gm48163, Rarb, Gm48162, Thrb, Rpl15, Nkiras1, Ube2e2,
Nid2, Saysd1, Dnajc9, Ppp3cb, 1810062O18Rik, Camk2g, Gm30108, Comtd1, A430057M04Rik, Gm37590, Lrmda, ENSMUSG00000114967, Kcnma1, 4930519K11Rik, Dlg5, Rps24, Gm26660, Gm32307, Zmiz1, Gm47920, Ppif, Zcchc24, Anxa11, 4933413J09Rik, Slmap,
Dennd6a, Arf4, ENSMUSG00000090861, Il17rd, Arhgef3, Tasor, Ccdc66, Erc2, Selenok, Actr8, Il17rb, Chdh, Cacna1d, Dcp1a, Tkt, Prkcd, Rft1, Mustn1, Itih4, Nek4, Pbrm1, Gnl3, Nt5dc2, Sema3g, Bap1,
Phf7, Hacl1, Btd, Gm49387, Dph3, Oxnad1, Ncoa4, Chat, ENSMUSG00000097794, Slc18a3, Ercc6, Drgx, 3425401B19Rik, Gm28651, Gm15512, Zfp488, Anxa8, Gprin2, Syt15, Fam25a, Bmpr1a, Gm17110, Gm49024, Wapl, ENSMUSG00000115007,
Mat1a, Gm17155, Gm49364, Txndc16, Gpr137c, ENSMUSG00000115275, Fermt2, Ddhd1, Mir5131, Cnih1, Gm48933, Samd4, Gch1, Wdhd1, Socs4, Gm49150, Mapk1ip1l, ENSMUSG00000114977, Ktn1, Gm49302, Gm37194, Ttc5, Tep1, Gm26782, Klhl33,
Gm49342, Pnp, Rnase4, Ang, Rnase6, ENSMUSG00000114985, Mettl17, Ndrg2, Arhgef40, Zfp219, Gm49086, Tox4, Rab2b, Mettl3, Trav3-3, Trav3-4, Abhd4, Oxa1l, ENSMUSG00000096030, Lrp10, ENSMUSG00000115767, Rem2, Haus4, ENSMUSG00000064742, Cdh24,
Gm17606, Slc7a8, Homez, Ppp1r3e, Efs, Cmtm5, Zfhx2, Ap1g2, Jph4, Gm23596, Carmil3, Gm15932, Rnf31, Psme2, Tm9sf1, Gm49747, Tinf2, Gm49067, Rabggta, Dhrs1, Nop9, Cbln3, Khnyn, Sdr39u1, Atp12a,
Parp4, Mphosph8, Btf3-ps18, Pspc1, Zmym2, Gjb2, Gjb6, Cryl1, Il17d, Xpo4, Lats2, Gm49361, Zdhhc20, Fgf9, Cab39l, Setdb2, Cdadc1, Shisa2, Amer2, ENSMUSG00000101797, Tnfrsf19, ENSMUSG00000115627, Sacs, Kpna3, Spryd7,
Dleu2, ENSMUSG00000097997, ENSMUSG00000098626, Dleu7, Fdft1, Fam167a, Xkr6, ENSMUSG00000087652, Sox7, Kif13b, Fzd3, Ccdc25, Clu, Gulo, Ephx2, Trim35, 1700001G11Rik, Dpysl2, Gm5464, Bnip3l, Kctd9, Cdca2, Dock5, R3hcc1, Rhobtb2,
Ccar2, 9930012K11Rik, Pdlim2, Gm49417, Slc39a14, Phyhip, Lgi3, Reep4, Nudt18, Dmtn, Xpo7, Fndc3a, Gm17233, Itm2b, Lrch1, Gm23622, Gpalpp1, Nufip1, Tsc22d1, 1700108F19Rik, Ccdc122, Lacc1, Dnajc15, Dgkh, Vwa8,
Kbtbd7, Sugt1, Cnmd, Gm9748, Pcdh17, Diaph3, Tdrd3, Pcdh20, Pcdh9, Dach1, Bora, Mzt1, Klf12, Gm41231, Tbc1d4, Uchl3, Lmo7, ENSMUSG00000053821, Mir5130, Kctd12, Cln5, Fbxl3, Slain1, ENSMUSG00000093192, Ndfip2,
ENSMUSG00000115548, Gm48971, Slitrk6, Gpc5, Gpc6, Sox21, Sox21os1, Abcc4, Cldn10, Dnajc3, Gm49768, Hs6st3, ENSMUSG00000115146, Rap2a, Stk24, Slc15a1, Dock9, Ubac2, ENSMUSG00000102112, Gpr183, Clybl, Zic5, Zic2, 2610035F20Rik, Ggact,
4930594M22Rik, Fgf14, Selenop, Ghr, Oxct1, ENSMUSG00000087221, Rpl37, Ptger4, Dab2, Rictor, Osmr, Lifr, Egflam, Gm16029, Wdr70, Slc1a3, Nadk2, Lmbrd2, Skp2, Capsl, Dnajc21, Tars1, Sub1, Zfr, Basp1,
Gm5468, Retreg1, Mir7212, Fbxl7, Otulinl, ENSMUSG00000055416, Ankrd33b, Gm49300, Sema5a, Snhg18, Mtdh, Matn2, Rpl30, ENSMUSG00000115685, Erich5, 4930413F20Rik, Osr2, Fbxo43, Spag1, Rnf19a, Gm34150, Ankrd46, Pabpc1, Ywhaz, Zfp706,
Gm26766, Gm15941, Ncald, Rrm2b, ENSMUSG00000115249, Klf10, Atp6v1c1, Gm45924, Baalc, Slc25a32, Dcaf13, Rims2, Lrp12, Oxr1, ENSMUSG00000097232, Emc2, Gm10373, Sybu, Rad21, Med30, Tnfrsf11b, Mal2, Gm26684, Dscc1, Sntb1,
Has2os, 9130401M01Rik, Zhx1, Gm29394, Atad2, Anxa13, Tyw2, Rnf139, Gm49356, Mtss1, Gm7691, Washc5, Nsmce2, Trib1, ENSMUSG00000097493, Pvt1, ENSMUSG00000098998, ENSMUSG00000099295, Asap1, Adcy8, Gm27153, Dnaaf11, Ccn4, Gm37320, Peg13,
Trappc9, Ago2, ENSMUSG00000099958, Gpr20, Ptp4a3, Arc, Them6, Lynx1, ENSMUSG00000100880, ENSMUSG00000101132, Gm37042, Zfp41, Gm9568, Naprt, Gfus, Zfp623, Zfp707, ENSMUSG00000116120, Ccdc166, Scrib, Puf60, BC024139, Parp10, Mir6953, Smpd5,
Oplah, Cyc1, Hgh1, Mroh1, Scx, Fbxl6, Slc52a2, Cpsf1, Kifc2, Zftraf1, Ppp1r16a, Lrrc14, Recql4, Zfp251, Commd5, Rpl8, Zfp647, Apol7a, Myh9, Gm22107, Foxred2, Eif3d, Pvalb, Elfn2, Card10,
Cdc42ep1, Sh3bp1, Gm49510, ENSMUSG00000084864, Pdxp, Triobp, Gm10865, Polr2f, 1700088E04Rik, Pick1, Gm49486, Maff, Tmem184b, Gm49593, Kcnj4, Kdelr3, Cby1, Fam227a, Josd1, Dnal4, Cbx7, Pdgfb, Tab1, Mief1, Sack1f,
Tnrc6b, Gm49512, Adsl, Sgsm3, Rbx1, Ep300, ENSMUSG00000080527, Rangap1, Aco2, Phf5a, Csdc2, Xrcc6, Desi1, Srebf2, Gm49502, Septin3, Pheta2, Smdt1, Ndufa6, Gm20324, Gm29019, Serhl, Rrp7a, Poldip3, Rnu12,
A4galt, Ttll12, Pnpla3, Mir6392, Shisal1, Rtl6, Prr5, Upk3a, Gm49523, Siral2, Fbln1, Wnt7b, Lncppara, Ppara, Gtse1, Tbc1d22a, Zbed4, Creld2, Alg12, Pim3, ENSMUSG00000093394, Ttll8, Panx2, Trabd, 1810021B22Rik,
Tubgcp6, Mapk12, Mapk11, Ppp6r2, Klhdc7b, Arsa, C230037L18Rik, Rabl2, Gm36480, Cpne8, Kif21a, Lrrk2, Muc19, Yaf2, Prickle1, Tmem117, Scaf11, Slc38a1, Slc38a2, Gm38144, ENSMUSG00000087397, Slc48a1, Vdr, Pfkm, Senp1,
ENSMUSG00000097150, Or8s5, Snora2b, Kansl2, Ccnt1, ENSMUSG00000091050, Adcy6, Cacnb3, Arf3, Wnt10b, Wnt1, ENSMUSG00000097414, Kmt2d, Rhebl1, Gm49442, ENSMUSG00000116223, Tuba1a, Gm49450, 4930578M01Rik, Gm8973, Prph, C1ql4, Kcnh3, Prpf40b, Nckap5l,
Faim2, Smarcd1, Gpd1, Lima1, Gm20564, Larp4, ENSMUSG00000100084, Dip2b, Atf1, Tmt1a, Tmt1a2, Methig1, Slc11a2, Letmd1, ENSMUSG00000097827, Csrnp2, Pou6f1, Gm49492, Acvr1b, Tamalin, A330009N23Rik, Nr4a1, Atg101, Smim41, Krt7,
Gm671, Gm49434, Krt4, Krt8, Gm36026, Krt18, Eif4b, Igfbp6, Rarg, Aaas, Gm36246, Sp1, Gm4544, Atp5mc2, Mir688, D930007P13Rik, Smug1, Nfe2, Itga5, Pde1b, Zfp174, Zfp597, Naa60, Gm20695, Trap1,
Crebbp, Pam16, Coro7, Gm15835, Cdip1, Anks3, Dnaaf8, Smim22, Glyr1, Ubn1, Ppl, Nagpa, Alg1, Eef2kmt, Tmem114, Mettl22, Usp7, Emp2, Gm1600, Tekt5, Nubp1, Socs1, Prm1, Prm2, Litaf,
Snn, ENSMUSG00000085732, ENSMUSG00000115936, Cpped1, Mrtfb, A930007A09Rik, Rrn3, Ntan1, ENSMUSG00000099314, Mpv17l, Bmerb1, Ifitm7, Marf1, Mir484, Nde1, Cep20, Gm49517, Abcc1, Prkdc, Mcm4, Mzt2, Cebpd, Yars2, Dnm1l, Top3b,
Mapk1, Ypel1, 2610318N02Rik, Mir130b, Mir301b, Ccdc116, Ydjc, Hic2, Gm49573, Snap29, Pi4ka, Aifm3, Thap7, Gm49785, Med15, Klhl22, ENSMUSG00000116777, Fam246a, Dgcr2, Gm20518, Ess2, Gsc2, Slc25a1, Prodh, Rtn4r,
Ccdc188, Zdhhc8, Dgcr8, Arvcf, Tbx1, 4930588K23Rik, Septin5, Gm49601, Hira, Mrpl40, B3gnt5, A930003A15Rik, ENSMUSG00000099233, Gm49598, Klhl24, Map6d1, ENSMUSG00000116913, Dvl3, Gm16618, Abcf3, Gm15760, Vwa5b2, Gm49748, Mir1224, Alg3,
Eef1akmt4, Eef1ece2, Camk2n2, Ece2, Psmd2, Eif4g1, Fam131a, Clcn2, Chrd, Thpo, Magef1, Vps8, 2510009E07Rik, Ehhadh, Map3k13, 1300002E11Rik, Tmem41a, Senp2, Igf2bp2, Tra2b, Etv5, Gm15651, Eif4a2, Snord2, Rfc4,
ENSMUSG00000116733, AU015336, P3h2, Cldn1, Mb21d2, Gm26569, ENSMUSG00000101888, Atp13a3, Tmem44, Fam43a, ENSMUSG00000087605, Xxylt1, Acap2, ENSMUSG00000116946, Ppp1r2, Apod, Gm49736, Bdh1, Gm15743, Gm46560, Dlg1, Pigz, Gm49731, Pak2, Pigx,
Cep19, Ubxn7, Pcyt1a, Tfrc, Rubcn, Lrch3, Iqcg, Rpl35a, Osbpl11, Zfp148, Heg1, E130310I04Rik, Hacd2, ENSMUSG00000116840, Sec22a, Sema5b, Parp9, Fam162a, Mix23, Ildr1, Stxbp5l, Gsk3b, Cox17, ENSMUSG00000095464, Pla1a,
Timmdc1, Tmem39a, Arhgap31, Igsf11, Ccdc191, Qtrt2, Zdhhc23, Naa50, Atp6v1a, Sidt1, Gtpbp8, Atg3, Slc35a5, BC016579, Abhd10, Gm8670, Cip2a, Dzip3, Ift57, ENSMUSG00000022639, 1700116B05Rik, Mir5118, Nfkbiz, Cep97, Zbtb11,
Trmt10c, Senp7, Tmem45a, Gm15839, Nit2, Tbc1d23, Cmss1, Col8a1, St3gal6, Cpox, Cldnd1, Crybg3, Arl6, 4930547E14Rik, ENSMUSG00000089685, Nsun3, Stx19, Arl13b, 4930453N24Rik, Zfp654, Cggbp1, Cadm2, Robo1, Nrip1, Usp25,
D16Ertd472e, Mir155hg, Adamts1, Ltn1, Usp16, Tiam1, Gm49708, Gm49709, Mis18a, Urb1, Eva1c, Synj1, Ifnar2, Il10rb, Tmem50b, Itsn1, Mrps6, Slc5a3, Gm49711, Runx1, Setd4, Cbr1, Cbr1b, Cbr3, Morc3,
ENSMUSG00000116927, Sim2, Ripply3, Ets2, 1600002D24Rik, Psmg1, Brwd1, ENSMUSG00000117289, Hmgn1, Get1, Lca5l, B3galt5, Tmprss2, Ripk4, Prdm15, C2cd2, ENSMUSG00000023795, ENSMUSG00000116838, Tfb1m, 1700102H20Rik, Gm41517, Arid1b, Zdhhc14, Serac1, Gtf2h5,
Tulp4, Dynlt1c, Ezr, Rnaset2b, Gm49721, ENSMUSG00000023809, Rsph3a, Gm1604a, Prr18, Pde10a, Prkn, Pacrg, Gm24794, Slc22a1, Afdn, Tcte2, Gm49936, ENSMUSG00000089883, Dact2, Gm34510, ENSMUSG00000116851, Dll1, Psmb1, Gm7177, ENSMUSG00000116940,
Rgmb, Ppp2r1a, Gm49761, Zfp983, ENSMUSG00000117070, Zfp760, Zfp229, Zfp943, Zfp942, Zfp947, Gm7072, Zfp944, Zfp758, ENSMUSG00000098164, Zfp213, Zfp13, Bicdl2, Tnfrsf12a, Cldn9, Gm53023, Paqr4, Kremen2, Srrm2, Elob, ENSMUSG00000117488
